positive regulation of calcium-independent cell-cell adhesion
Rattus norvegicus, Gene Ontology annotations

Any process that activates or increases the frequency, rate or extent of calcium-independent cell-cell adhesion.

Identifier: GO:0051041
Synonyms: up regulation of calcium-independent cell-cell adhesion; up-regulation of calcium-independent cell-cell adhesion; upregulation of calcium-independent cell-cell adhesion
Parent terms: is a positive regulation of cell-cell adhesion; is a regulation of calcium-independent cell-cell adhesion
Regulates: positively regulates calcium-independent cell-cell adhesion
Aspect: biological process
Evidence codes: ISO sequence orthology

Genes annotated directly (1):
- Cx3cl1 (C-X3-C motif chemokine ligand 1): involved in, ISO
